# regulation of leukocyte tethering or rolling

Organism: Sus scrofa
Source: Gene Ontology annotations
Aspect: biological process
Evidence codes: IEA electronic annotation

Any process that modulates the frequency, rate or extent of leukocyte tethering or rolling.

Genes annotated directly (2):
- FUT7 (fucosyltransferase 7): involved in, IEA
- FUT9 (fucosyltransferase 9): involved in, IEA

Further genes annotated to more specific terms (8):
GCNT1, CCL25, SELP, CHST2, CCL28, FUT4, CXCL12, SELE

Identifier: GO:1903236
Parent terms: is a regulation of cellular extravasation; is a regulation of leukocyte adhesion to vascular endothelial cell
Regulates: regulates leukocyte tethering or rolling
Child terms with annotated genes: negative regulation of leukocyte tethering or rolling (3); positive regulation of leukocyte tethering or rolling (5)
